# Endochondral Ossification(Homo sapiens)

Organism: Homo sapiens
Source: Harmonizome dataset WikiPathways Pathways 2014
Set type: pathway

Genes (67):
ACAN ADAMTS1 ADAMTS4 ADAMTS5 AKT1 ALPL BMP6 BMP7 BMPR1A CAB39 CALM1 CALM2 CALM3 CDKN1C CHST11 COL10A1 COL2A1 CSH1 CSHL1 CST5 CTSV DDR2 ENPP1 FGF18 FGF2
FGFR1 FGFR3 FRZB GH1 GHR GLI3 HDAC4 HMGCS1 IFT88 IGF1 IGF1R IGF2 IHH KIF3A MEF2C MGP MMP13 MMP9 NKX3-2 PLAT PLAU PRKACA PTCH1 PTH PTH1R
PTHLH RUNX2 RUNX3 SCIN SERPINH1 SLC38A2 SOX5 SOX6 SOX9 SPP1 STAT1 STAT5B TGFB1 TGFB2 THRA TIMP3 VEGFA

Link: http://www.wikipathways.org/instance/WP474_r80208
